Disease: Walker-Warburg syndrome
Species: Caenorhabditis elegans
Database: Alliance of Genome Resources disease annotations
Description: A congenital muscular dystrophy that is characterized by hypotonia, seizures, severe intellectual and developmental disability, eye abnormalities and early death and has material basis in mutations in multiple genes including POMT1, POMT2, ISPD, FKTN, FKRP, and LARGE1.
Identifier: DOID:0050560
Synonyms: alpha dystroglycanopathies; Chemke syndrome; MEB (Muscle-Eye-Brain) Syndrome; Muscle Eye Brain Disease; Muscle-Eye-Brain Diseases; Muscular Dystrophy, Limb-Girdle, Autosomal Recessive, With Mental Retardation
Parent terms: is a congenital muscular dystrophy; is a autosomal recessive disease; is a syndrome; is a Hereditary Eye Diseases; is a Cobblestone Lissencephaly
Child terms with annotated genes: congenital muscular dystrophy-dystroglycanopathy type A (17)
Evidence codes: IEA electronic annotation

Associated genes (11):
- bgnt-1.1 (I-beta-1,3-N-acetylglucosaminyltransferase): implicated via orthology, IEA based on b4gat1 (Dre)
- bgnt-1.2 (B3GNT1, Beta-1,3-N-acetylGucosamiNylTransferase 1, homolog): implicated via orthology, IEA based on b4gat1 (Dre)
- bgnt-1.3 (B3GNT1, Beta-1,3-N-acetylGucosamiNylTransferase 1, homolog): implicated via orthology, IEA based on b4gat1 (Dre)
- bgnt-1.5 (B3GNT1, Beta-1,3-N-acetylGucosamiNylTransferase 1, homolog): implicated via orthology, IEA based on b4gat1 (Dre)
- bgnt-1.8 (B3GNT1, Beta-1,3-N-acetylGucosamiNylTransferase 1, homolog): implicated via orthology, IEA based on b4gat1 (Dre)
- emb-9 (Collagen alpha-1(IV) chain): implicated via orthology, IEA based on Col4a1 (Mmu)
- T07A5.1 (uncharacterized protein): implicated via orthology, IEA based on FKTN (Hsa)
- T07D3.4 (Nucleotidyltransferase family protein;W02B3.4-like N-terminal domain-containing protein): implicated via orthology, IEA based on FKTN (Hsa)
- W02B3.4 (uncharacterized protein): implicated via orthology, IEA based on FKTN (Hsa)
- W02B3.7 (uncharacterized protein): implicated via orthology, IEA based on FKTN (Hsa)
- Y22D7AL.11 (W02B3.4-like N-terminal domain-containing protein): implicated via orthology, IEA based on FKTN (Hsa)

Further genes annotated to more specific terms (7):
bgnt-1.4, bgnt-1.6, bgnt-1.7, dgn-1, dgn-2, lge-1, tag-335
